# EN2

Organism: Homo sapiens
Source: Harmonizome dataset JASPAR Predicted Human Transcription Factor Targets 2025
Set type: transcription factor
Association: target gene-transcription factor associations predicted using known transcription factor binding site motifs
Measurement: association by computational motif search

engrailed homeobox 2. Homeobox-containing genes are thought to have a role in controlling development. In Drosophila, the 'engrailed' (en) gene plays an important role during development in segmentation, where it is required for the formation of posterior compartments. Different mutations in the mouse homologs, En1 and En2, produced different developmental defects that frequently are lethal. The human engrailed homologs 1 and 2 encode homeodomain-containing proteins and have been implicated in the control of pattern formation during development of the central nervous system. [provided by RefSeq, Jul 2008] (NCBI Entrez Gene Database, 2020)

Genes (1235):
AKAP17A, H4C15, H3C7, OPN1MW3, API5, ITGA10, COPS2, LIPI, OR4N2, PP2D1, TSPAN6, KIF2B, YY2, TAAR8, SPTA1, ZRANB1, EVI5, DUSP28, ZNF117, ERV3-1, IGSF5, HYAL4, ZFAND2B, OR10AG1, CYP7A1,
TUSC3, GPR141, CATSPERB, KIAA0408, SLC5A12, ADH7, GOLGA1, SLC25A46, OR8H2, DYRK1A, CD200R1, TFEC, CD163, FAABTP, C6orf89, OR4K17, DEFB130A, DOT1L, HTR3E, TRIM6-TRIM34, GPX2, PSMA7, PITRM1, ZNF519, ZMPSTE24,
DDX60L, LGALS9C, UBA3, AGXT, ELMOD1, OR52A1, HLA-DQB2, SLC38A1, OR2L13, OR4K14, CUBN, OCLN, PRPSAP2, ANKUB1, STX19, SLC15A5, OR2G6, PCDHGA3, OR2L5, POSTN, HECA, TRAFD1, TOX4, TAX1BP1, CPA5,
OMD, PM20D1, DDI2, SCN3A, EFCAB3, ENTHD1, RNLS, MEF2C, CTAGE8, ACSS3, CASP1, RGS1, THEMIS, OR6C6, OR4K5, SMARCAD1, FCRLB, ETFRF1, DNAI7, ANGPTL3, ASB11, ETNK1, ACAD10, OR10K2, CWC27,
NNT, UNCX, OPN5, STRIT1, CPED1, FGF12, GMNC, PLN, PLGLB1, PDK4, CST8, OTOL1, RFPL4AL1, RFPL4A, ALG13, RBBP5, PREX2, FABP9, GRWD1, CNTNAP2, CCDC172, PPP2R5D, EIF4H, CRYAB, CPNE2,
OR5L2, DEFB130B, OR8K1, COL28A1, LRRC70, LRRC69, PRPS1L1, ZBBX, OR10G3, MMP12, CHGA, OR6N1, SZT2, MED8, OR8S1, EHHADH, SALL4, CTR9, ZNF681, OR10A3, TRIM49D2, SRI, TVP23C-CDRT4, OR5AR1, SOSTDC1,
OR9K2, TAS2R10, TMPRSS11F, ZMAT4, UBN2, DUSP12, INVS, BAZ1A, DTHD1, TSPAN13, MAGOHB, LUZP2, GNL3, ZFP37, KCTD6, IGSF6, SPATA9, OVCH2, GNAO1, KRTAP22-2, ETFBKMT, FNDC7, OR9Q2, HESX1, EXOSC2,
TBL1X, PSKH2, SAYSD1, RNF133, OR4S2, ZC3HAV1, NKAPD1, MYH1, OR1Q1, ARRDC3, VLDLR, CFI, FAM47E-STBD1, MTR, TRIM50, FKBP6, WASF2, RNASEL, PFKM, TMED7-TICAM2, MRPL48, EPYC, OR5M3, OR2J1, TYRO3,
KRTAP4-4, WDR76, MFAP1, SMTN, PCDH10, IQCJ, TRIM74, FAM204A, ZNF784, UFM1, AFF1, OR10K1, OR4K2, CLCN3, UGT1A5, OR5L1, HFE, SCPPPQ1, OR8B12, TMEM156, CLRN3, PDE8B, TRIM64, FLCN, COBLL1,
AP5M1, MSR1, OR4C6, RBM33-DT, KLHL41, RASSF6, OR5AS1, IFNE, ABCA9, GZMH, DBF4B, DCAF8L2, HEPACAM2, TM4SF4, RBM14-RBM4, SMR3A, PCDHGA9, ZNF417, PRAMEF12, ABCB1, OR6Y1, LRRC19, ZNF708, CNOT3, MYH15,
DMAC1, PEX7, CDKL4, SLC13A1, LHX8, ENSA, GC, FABP2, PM20D2, SPRYD4, ANKS1A, TAF11, INSL5, ABCA10, CSGALNACT2, LRIF1, CHCHD2, ANKRD30B, ERVW-1, FGL1, SLC11A2, OR8U1, TMEM178A, TAAR9, UGT3A1,
CEACAM21, EPC2, SNX24, A4GNT, MS4A1, DCTN6, TSPAN19, LRRIQ1, GABRA1, BUB1B-PAK6, ILDR2, E2F7, PCDHB14, ZNF585A, HLA-DMB, CREB5, PLCL2, PCDHA6, SLAMF7, CDC42EP3, HNRNPM, HSPA1B, SPINT4, OR6C2, C1D,
SLC35F4, OR4F17, NIPSNAP3A, NDEL1, DMAP1, DPP6, DEFB110, TRPM8, EIF4EBP2, LRRFIP2, ADAM20, UPK1B, C3AR1, NDNF, MSRB3, FUNDC2, ITFG1, GRID2, SGK3, H4C7, MIPEP, SOX4, PEX19, TM9SF4, OTP,
NEBL, RNASE12, GJA9, TMEM225B, OR5AL1, DEFB119, LIX1L, CENPF, ARHGEF26, PMEL, SLCO1B1, FRMPD4, ATP12A, NPVF, PRR27, SUPT20H, PCDHA11, PCDHGA12, PRR23D2, DEFB105A, LACTB2, GOLGA8N, CACNG8, TRIP4, PCLAF,
CYRIA, PALMD, KLB, LIPK, KIAA0825, OR8G1, PMF1-BGLAP, KRT24, ITGAV, PCDHA5, GPA33, GABRG1, ALG10B, GNG7, OR2M3, OR9A2, LURAP1L, ZFHX4, OR10G8, PCDHGB3, RIPOR1, LPAR4, BPIFC, PTPRQ, CCDC152,
SLC26A2, MIURF, SH3YL1, ALMS1, HECTD2, TBX19, GJA8, FANCC, HRNR, ATF7, KDSR-DT, MAPRE2, ZNF680, RRAGB, FAM240A, CR2, ZIM3, CT55, GYPE, IGSF23, DNAJA1, APTX, MOCS2, KYAT1, MAGED2,
ARTN, GLYAT, MIPOL1, SMIM30, TRAPPC3L, KLF9, RNASE9, C8B, CLEC7A, CARD18, WASHC4, ENPP5, GIMD1, WBP2NL, KLRC2, RLIM, SWT1, H2AC4, KCTD20, PXT1, SLCO2B1, GOLGB1, PSG8, ZMYM4, ZBED1,
TDRKH, ZCCHC8, WDCP, CMKLR2, CRYGS, IL38, CETN3, NTPCR, ZNF596, SLC22A7, ZNF728, BDNF, NUDT19, CHRFAM7A, IFI35, EED, CHD1L, SEMA4B, PRSS56, CHURC1-FNTB, OR8B4, OR5M10, CNTN5, NME9, SPRY1,
USP18, AGR3, SLC24A4, LRRTM3, DDX11, SCO1, OR8H3, COL5A2, RTTN, OR5K3, CYTIP, DLC1, DEFB132, CCR8, CXXC4, GATM, AFG2B, PXDNL, TNPO1, DBR1, CRB1, WFDC11, NAPG, OR2T10, MANEA,
GPR21, PTPRC, ZNF674, TMPRSS11B, ICE1, FASLG, FLAD1, OR13G1, DEFB114, REPIN1, IMMP1L, IQCF1, PCDH18, AGBL5, ZNF664, TUT7, KRTAP2-2, OR52N4, APBB2, PAG1, ZNF670, FCGR1A, SELENOI, ITPRID1, TAS2R13,
AKAP1, DNAJC3, RMND1, KCNJ13, CMSS1, DCPH1, SETD1B, RHOF, DTD1, DDIAS, SPRR2E, RTL8C, MGP, DLGAP5, SAMD9L, TMPRSS4, RWDD2A, DIRAS3, KCNC3, SUPT20HL1, CASP14, WDR41, BCAP29, S1PR1, RB1CC1,
SLC2A2, SEPTIN14, ZC3HC1, NUDT12, OR5M1, ZNF737, DLAT, UGT1A4, LY86, PRKCH, PIH1D2, HTR3B, RARS1, OR5K2, YPEL2, GRIA1, PAGE5, ANKRD44, PLXNA4, PSMC2, CADPS2, GLIPR1L2, LPL, IARS1, HNRNPA1L2,
SPATS2L, ST8SIA5, MACROH2A2, CLCN5, CSN1S1, MINDY2, CCDC28A, PRPF18, COL14A1, DEFB107B, LYG2, OR5T3, LEKR1, NR4A2, GPRC6A, PRKG2, OR5I1, GUCY2D, UGT1A3, CCNG1, SYT1, GOLGA4, CCDC54, KRTAP21-2, ANO3,
BMP10, OR56B2, FBXO38, HSD3B2, OR2B2, CERKL, WFDC10A, GLMN, FOXN3, DCN, ZFP69, CMTR1, PCDHB6, CD1E, OR6C3, MTMR9, SYK, IL9, VCAM1, PI3, SSR3, TRPM3, DLX1, TMEM209, ITGA1,
PELO, OR6C65, CERS6, MRPL50, CASP4, STATH, VPS45, DEFB134, STAC, VANGL2, PGR, FKBP14, RRH, OR2L3, HTN3, STRADB, ERMP1, COL4A6, COL4A5, LYRM7, TMEM126A, DEFB126, GLIPR1, KLHL28, SLC25A5,
VDAC2, OOSP4A, HEBP1, LRRK2, APPL1, OR4N4, OR4F6, OR4N4C, SCHIP1, FETUB, PPP1R9B, GCG, PCNX3, SUGCT, ERCC1, GMNN, TMEM176B, OR5H6, CSNK2A2IP, FTCDNL1, HTR4, RAVER2, CA1, SLC16A9, RSPH4A,
SRD5A3, PSMB1, POLN, OR5D16, JAK2, HAUS3, CD40LG, MRPL58, OR9H1, HBE1, RHOD, BCAT2, OR51B5, HBG2, HNRNPC, CTNNA3, G6PC2, PHF3, STAM, ZNF302, HTR2A, TCEAL8, SCGB2B2, MPV17L, SLCO1B3,
ASB4, COPS4, KDM1A, TMEM44, TEX46, AOX1, POLR3F, SPINK14, GPR87, DCTN4, OR1L6, SPINK6, NBPF4, ERVV-1, OR10R2, ALAS2, SEC11C, PUS3, IL17F, ZNF462, RMDN2, BRINP2, OR4M2B, RNF185, NFATC4,
XPOT, MACC1, KRT23, SNRPN, USP26, OTOA, ZC3H13, IQCB1, NUDCD1, EYS, LSM6, RBMXL2, IL36RN, ZNF292, GEMIN8, TECTB, HINT3, TRIM51G, ZNF280A, TMEM244, SIRPA, RNF103-CHMP3, NEK1, ROCK2, LCOR,
OR6M1, NME5, CCDC196, KRT32, LRRC42, MRPS30, POLR3B, MAP3K13, SEZ6, GJE1, IFNAR1, VPS72, CXCL13, MAVS, TRIML2, CDY1, CDY2A, CEP164, SLCO1B3-SLCO1B7, NOL11, TMEM125, ATOH1, PNKD, CETN2, PTPMT1,
OR14I1, ACTBL2, KIFAP3, PLCL1, SYNM, HSFY1, TSHZ1, SRP54, ANKRD46, LRRN3, ASB14, SSU72L6, LMNB1, PDGFRA, PRAMEF1, PRAMEF2, FCRL5, TAC1, TAF7, MAEL, SERPINC1, FAM216B, PCDHGA7, BRD3OS, HOOK3,
OXSM, USP53, GDA, PGBD2, KRTAP4-2, DYNAP, TIA1, GNG11, BTLA, SMU1, DSCAM, HMSD, MRFAP1L1, SSU72L5, PIN4, GPR52, CAB39, MRLN, ATP13A5, MAPK6, ZFP1, RPTN, TCEANC, TMPRSS11A, GRAMD2B,
GLRX5, SLC38A11, TDO2, ARMCX5, XIRP2, VWA2, CD83, CEP41, THSD1, LPGAT1, DTNA, TRDN, OR1L4, PCDHB3, CCR2, OR2T8, DEFB105B, MLPH, CFAP73, ANKFN1, FZD6, ROBO2, ERMARD, DYNLT2, EPB41L1,
ZFP30, UGT2A2, UBE2E3, FYCO1, CLPSL1, FOXC2, CAPN7, H3C13, OR12D3, NOL6, COMMD9, WASH8P, PLTP, MAT1A, SALL1, ZNF99, GNAS, FAM217A, IL22RA2, NPIPB6, TRIM73, SLC35G1, FAM240B, OR4L1, RPL4,
HDAC1, GYS2, CDC73, IDO2, CYLC2, MTFP1, TRPC1, DNAJB6, SRFBP1, PKD1, AIFM1, TAS2R9, ZBTB10, OR2I1, PAQR3, TTC39C, CCDC169, NCR2, CCDC169-SOHLH2, SLF1, MALRD1, TRIM43, BHLHE22, UMPS, OR51B6,
ITGBL1, APOH, CCDC7, OR2T12, ATXN7L3B, ZNF396, TAS2R16, IL5, ANO5, OR6C68, TMLHE, GORAB, HAO1, NECTIN3, CTIF, AMTN, MSX2, OR2T5, RHBDD1, HFM1, DDR1, FER, CCDC81, MGAT4C, SNCAIP,
PLA1A, MORC1, OR2J3, TLCD4, METTL2B, CD200R1L, ANTXRL, ITSN1, TSPAN32, ABCB5, LMO1, ZNF300, SULT1E1, DUXB, PPME1, C2CD3, IMPA1, IL15, RGPD2, FPR1, OR8J3, GPHRA, DCD, GLRB, OR8I2,
PGC, MYPN, CXXC1, KHDRBS2, SRPK2, FAM216A, PCDHA4, THADA, TPBG, KLRC1, OOSP1, CR1, NEU3, CD300E, EFCAB13, OR10A2, KLHL15, OR5D18, JAM3, TUBB6, ASB15, MEPE, INPP4A, NFYC, PDS5B,
MPZL3, NR2F2, OR5F1, SELENOK, PCYOX1, CNOT2, ATAD5, PLEKHM3, HIVEP2, STX7, RGS21, GOLGA8T, GOLGA8H, GOLGA8J, SCYL2, CLEC17A, L3MBTL1, ZNF18, CEP97, GPR34, SFTA2, SPATA13, SNX12, SUCO, RNASE7,
OR4C12, LYZL6, MRGPRX4, TTLL3, KDM6A, OR6K3, USP43, SPX, RASSF7, LMNTD2, PPP1R2, PBDC1, CRYGC, KLRF1, ADPRM, STARD3NL, OR2AP1, MFN1, NDUFA8, ZNF124, RNF207, OR7A5, OR7C1, CHIC1, EHF,
GTPBP1, ADAD1, SIN3A, CASP10, RIOK2, ACY1, GLRX2, ERMN, OR1B1, MYH4, PPP3R1, USP20, PYROXD1, RBL1, RXFP2, CCL18, PCDHGB5, SCGB2A2, AK9, RBBP6, SLC48A1, PKD2L2, EMB, SLITRK5, FSTL5,
TAS2R39, NIPAL4, FCSK, CRIPTO3, TMEM154, OR13H1, SCYGR10, AGR2, TNRC18, KANTR, SACK1B, MUC3B, CYP3A5, MAB21L2, NPFFR2, OR10A7, CABLES1, CCL15, TRIM48, FAM221A, CTNNB1, OR4Q3, TCIM, CCNJ, OR51E2,
APH1A, OR51C1, RPS20, SLC2A5, TFAM, TLK1, LYPLAL1, CHIC2, COMMD10, RAB33B, CSTF3, GALNTL6, TRMU, TNFSF15, JAGN1, PARVG, PAMR1, CDCA5, ZFPL1, CTAGE15, TSPAN15, ZNF524, ZNF536, OR7C2, NPM2,
LIMK1, RASA2, CRADD, SLC9A4, FMO4, CD180, ARLN, PCDHGB2, CDC37L1, LRIT3, TMEM71, SLC35B1, CDC40, TRIM68, CD6, SOAT1, ITM2B, ARHGAP9, HJV, GPHN, GLCCI1, FLG2, MPG, TMPRSS11D, S100G,
OR2D3, TOR1AIP1, MYF5, LCA5, HMHB1, FLVCR1, FBXL15, ALDH3A2, IMPDH2, TEX101, RANBP3L, DAND5, ADA2, RBP3, STK31, NAT9, SLC38A12, DCK, XKR9, LDHB, CD2AP, GPC2, TSSK2, OR4A47, KLHDC2,
CCZ1B, FBXW10, CELA2B, EFCAB12, LTBP1, GABRR2, CXCL8, ING4, CCL7, MPZ, RAD23B, OGFOD1, SLA2, NABP1, TTC8, H2BC4, TRPC5OS, PCDHB16, OR14J1, GSTA5, PCDHA10, OR9I1, PCGF6, GFRA1, NKAPL,
APOOL, DNM3, TRPA1, CLDN12, INPP1, FAM76A, RPS8, OTX2, MRTFB, CALHM6, OR5T1, IFNG, ELP3, RORA, UCK2, TGDS, SELENOP, HNRNPU, RASL12, COPS3, IL33, BLK, DCBLD1, SLC26A3, OR11H7,
DMXL1, AREG, AAR2, IL13RA2, OR4D10, NDST4, SERTAD4, CXCL6, TTR, IRAG2, KEL, ELMOD2, OR51G2, ANKRD42-DT, TNP1, TAS2R50, FABP12, TRPV6, ZCRB1, CROCC, FSBP, ITPRID2, BPIFB6, PABPC5, OPN3,
OSTN, IMPG1, TRIM22, NBPF19, GLRX, XRN2, TSPAN5, ADCY6, NFAT5, OTUD6B, PLCXD3, OR14C36, ORMDL3, HAO2, TAS2R42, TCF7L2, ACSL5, ABHD14A, RPL22L1, GEMIN2, IFT122, STEAP2, SEC24C, RAPGEFL1, WSB1,
OR2M2, DHDH, SCG3, PSEN2, SMG5, TMEM79, KERA, SLC22A2, UXT, ADH1B

Link: https://ncbi.nlm.nih.gov/gene/2020
